# protein targeting to lysosome

Organism: Homo sapiens
Source: Harmonizome dataset GO Biological Process Annotations 2023
Set type: biological process
Association: gene-biological process associations from curated gene annotations
Measurement: association by literature curation

The process of directing proteins towards the lysosome using signals contained within the protein. (Gene Ontology, GO_0006622)

Genes (27):
- AP3M1 (adaptor related protein complex 3 subunit mu 1)
- AP4M1 (adaptor related protein complex 4 subunit mu 1)
- CLU (clusterin)
- HSPA8 (heat shock protein family A (Hsp70) member 8)
- PIK3C3 (phosphatidylinositol 3-kinase catalytic subunit type 3)
- WASH3P (WASP family homolog 3, pseudogene)
- SNX16 (sorting nexin 16)
- BECN1 (beclin 1)
- RAB7A (RAB7A, member RAS oncogene family)
- PIK3R4 (phosphoinositide-3-kinase regulatory subunit 4)
- LAMP2 (lysosome associated membrane protein 2)
- GCC2 (GRIP and coiled-coil domain containing 2)
- NCOA4 (nuclear receptor coactivator 4)
- M6PR (mannose-6-phosphate receptor, cation dependent)
- NAGPA (N-acetylglucosamine-1-phosphodiester alpha-N-acetylglucosaminidase)
- HGS (hepatocyte growth factor-regulated tyrosine kinase substrate)
- SORL1 (sortilin related receptor 1)
- SCARB2 (scavenger receptor class B member 2)
- VPS4A (vacuolar protein sorting 4 homolog A)
- LAPTM5 (lysosomal protein transmembrane 5)
- NEDD4 (NEDD4 E3 ubiquitin protein ligase)
- ATG14 (autophagy related 14)
- GNPTG (N-acetylglucosamine-1-phosphate transferase subunit gamma)
- GGA3 (golgi associated, gamma adaptin ear containing, ARF binding protein 3)
- ZFYVE16 (zinc finger FYVE-type containing 16)
- PXK (PX domain containing serine/threonine kinase like)
- GNPTAB (N-acetylglucosamine-1-phosphate transferase subunits alpha and beta)

Link: http://amigo.geneontology.org/amigo/term/GO_0006622
